Organism: Rattus norvegicus
Source: Rat Genome Database disease ontology annotations
Evidence codes: ISO sequence orthology

Genes annotated directly (1):
- Ncdn (neurochondrin): ISO from OMIM; ISO from ClinVar PMID:25741868

Disease: NEURODEVELOPMENTAL DISORDER WITH INFANTILE EPILEPTIC SPASMS
This disease is characterized by onset of severe and frequent epileptic spasms within the first year of life. Affected individuals have global developmental delay with delayed walking and poor or absent speech.
Identifier: DOID:9005816
Synonyms: NCDN-RELATED DISORDER; NEDIES
Parent terms: is a epilepsy; is a Neurodevelopmental Disorders
